microRNA set: BRWD3
Species: Homo sapiens
Database: miEAA, miRTarBase mature

microRNAs (32):
- hsa-miR-126-5p
- hsa-miR-1468-3p
- hsa-miR-147a
- hsa-miR-19a-3p
- hsa-miR-19b-3p
- hsa-miR-216b-3p
- hsa-miR-22-3p
- hsa-miR-223-5p
- hsa-miR-297
- hsa-miR-3159
- hsa-miR-377-3p
- hsa-miR-378a-3p
- hsa-miR-4704-5p
- hsa-miR-4711-3p
- hsa-miR-4795-3p
- hsa-miR-5010-3p
- hsa-miR-509-3p
- hsa-miR-511-3p
- hsa-miR-548aj-5p
- hsa-miR-548at-5p
- hsa-miR-548aw
- hsa-miR-548f-5p
- hsa-miR-548g-5p
- hsa-miR-548x-5p
- hsa-miR-556-3p
- hsa-miR-567
- hsa-miR-574-5p
- hsa-miR-651-5p
- hsa-miR-6818-5p
- hsa-miR-6867-5p
- hsa-miR-6882-3p
- hsa-miR-8068
